Organism: Mus musculus
Source: MSigDB 2026.2.Mm, Mammalian Phenotype Ontology

Members (451):
Kmt2d, Ncs1, Gtf2i, Zswim6, Tmem184b, Plat, Garem2, Rab11fip3, Gmppa, Minar2, Shisa7, Tubg1, Gria4, Foxd2, Nos1ap, Kif1b, Elp4, Safb2, Dpp8, Mybpc1, Slc1a3, 2310039L15Rik, Slc1a1, Pcsk1n, Comt,
Gng8, Ap1g1, Pwwp3a, Nlgn3, Snap25, Rtn4r, Sp5, Rbm4b, Tsc2, Cchcr1, Kctd9, Slc26a10, Tg, Apoe, Rsbn1l, Gpr88, Tyw1, Ccdc198, Bcl11b, Srp72, Coq9, Prnp, Clpp, Thrb, Maged1,
Hip1, Shank3, Tnks, Ehmt1, Idh3b, Tm7sf2, Klhl17, Pde4dip, Olfm2, Ube3a, Prpf40a, Zfp334, Mid1ip1, Rnf10, Aspa, Mfsd2a, Ireb2, Ciz1, Brinp1, Rad23b, Nat8l, Atxn3, Phf6, Piezo2, Slk,
Slc6a3, Rundc3b, Pitx3, Trmt1l, Topors, Ptpra, Slc18a3, Vsig4, Adh7, Dipk1c, Pstpip2, Cdk9, Caskin1, Ckmt1, Macrod2, Nab2, Scube3, Fam8a1, Vezt, Strn3, Camk2a, Cers6, Vps35, Clrn2, Ndufs1,
Adcyap1, Chrna4, Fa2h, Dbn1, Bicdl1, Sstr2, C2cd5, Mepce, Rnpepl1, Ino80c, Ppfia3, Lmtk3, Syp, Matr3, Apod, Lrrc41, Esr2, Gdf5, Ghrhr, Strbp, Gde1, Garem1, Cstb, Cplx2, Hprt1,
Park7, Pbsn, Espn, Tmod2, Hsd17b1, Sipa1l1, Psap, Pitrm1, Pcyox1l, Msantd2, Dyrk1a, Stau2, Atp7b, Susd4, Drd1, Sh3rf2, Gtf2ird1, Hmgn1, Ilk, Slc12a5, Frmd5, Cdh23, Htr2a, Elfn1, Vdr,
Drd3, Kcnn2, Upf3b, Col18a1, Elfn2, Gnl1, Rnf112, Mir34a, Ccdc148, Cybb, Bcl7a, Pnpla6, Dzip1l, Drd4, Esrra, Cystm1, Bckdk, Adra1d, Rai1, Ly6d, Stk35, Igsf9b, Il17ra, Gspt1, Tpp1,
Dnmt3a, Bex2, Tom1l2, Slc25a12, Npcd, Tubal3, Gjc2, Phf14, Cnr1, Mettl5, Camk2b, Crhr2, Gnb2, Sez6, Ccdc28b, Tsc1, Zdhhc17, Kcnj11, Esr1, Rasgef1a, Krtcap2, Bach2, Cdk17, Ddc, Gabrg2,
Slc9a6, Il33, Ccsap, Arhgap8, Zfand3, Plcb4, Rgs4, Cfap119, Kcna6, Ugt2a1, Sema6c, Zfp407, Dpyd, Gm614, Otop1, Lnpk, Ptpru, Clcn6, Ypel3, Selenon, Acer3, Fscb, Fez1, Riok3, Limk1,
Ccdc28a, Cdk2ap2, Bola1, Dennd6a, Clstn2, Scarb1, Dnajc28, Gprasp1, Cacna1a, Idua, Tspan7, Dnmbp, Kcne1, Serpina3i, Csnk2a2, Mecp2, Iglon5, Ing2, Ppp1r9b, Lrrc4b, Cct3, Ddhd2, Frmd4b, Pde4b, Zfp422,
Cpe, Cacng2, Col1a1, Cldn12, Aak1, Tafa1, Spag11a, Frmd3, Fndc4, Slc44a1, Galr2, Smn1, Kcnh7, Nol4, Oprm1, Vti1a, Agtpbp1, Tars3, Sptbn4, Alk, Mtm1, Erich3, Npepps, Tmco6, Fmr1,
Pxdn, Chrna2, Cdh20, Impa1, Grin1, Ndufs5, Thra, Cbarp, Scg3, Gm94, Wsb2, Gpc1, Ntsr1, Mcam, Pbx4, Nrcam, Mark4, Il2ra, Gnb1, Clock, Per1, Bdnf, Htt, Grin2c, Clptm1l,
Cnih2, Ubr1, Atm, Kcnc3, Lrrc49, Neurod2, Kansl1, Mcidas, Atp2b1, Grin2d, Pla2g6, Creb1, Txndc5, Hdgf, Lep, Neil2, Kcnd3, Isca1, Pcm1, Cnot6l, Tardbp, Jade3, Ppp6r1, Emc3, Lrrtm1,
Hexa, Hcrt, Glb1, Pgam5, Gjb6, Dixdc1, Tmprss12, Ptchd1, Vangl2, Zfyve26, Pcgf1, Dgkb, Dhx37, Gaa, Ccdc7a, Ndfip2, B230219D22Rik, Abca2, Klhdc7a, Tnf, Adcy5, Klf14, Arhgef33, S100a6, Ston2,
Eid2, B3gnt7, Eif4ebp3, Amigo1, Adcyap1r1, Lpar5, Crebbp, Grid2, Adgrl4, Flnc, L2hgdh, Arx, Cx3cl1, Khdrbs2, Ap4e1, Ogg1, Mir128-2, Nup37, Borcs7, a, Grin2a, Slc6a2, Hrh1, Ube3c, Ankrd50,
Drd2, Btbd10, Pepd, Adora1, Tasor2, Ap1s2, Cbr3, Hdac4, Htr1a, Cmah, Thoc6, Srsf9, Lmo1, Magel2, Tagln2, Dlg4, Sap18, Hilpda, Nsf, Sp4, Mmaa, Agpat1, Hmga2, Nrxn2, Selenop,
Nipsnap3b, Trip13, Dzank1, Srr, Kctd1, Camk4, Rnf220, Acads, Rab5b, Stxbp5l, Pcdh9, Ifng, Serac1, Wfs1, Plbd2, Psip1, Cct7, Npy, Disc1, Relch, Crebrf, Gad2, Wnk2, Tbr1, Pde11a,
Gria1, Tbck, Spin1, Gt(ROSA)26Sor, Myg1, Elovl5, Pak5, Qrfp, Ccdc141, Cdh4, Pcdhb10, Krt80, Pde10a, Gabrb3, Abcd1, Slc18a2, Myt1l, Mstn, Tecpr2, Lpgat1, Hrh2, Plxnc1, Glycam1, Miga1, Miat,
Trib2

Gene list: MP_ABNORMAL_VERTICAL_ACTIVITY
altered ability or desire to jump or rear
Exact source: MP:0020167
